Organism: Homo sapiens
Source: TransmiR v3, ChIP-seq

Level 1: binding at a predicted promoter (1):
- hsa-mir-12136

Transcription factor: ZMAT4 (zinc finger matrin-type 4)
